# pharyngeal pumping variant WBPhenotype:0000634

Organism: Caenorhabditis elegans
Source: WormEnrichr library RNAi Phenotypes WormBase 2018
Set type: genes associated with a phenotype

Genes (9):
homt-1, unc-103, lat-1, cox-5B, C56G3.2, C07D8.6, mps-1, odd-1, odd-2
